Phenotype: trabecula cranii
Organism: Danio rerio
Source: ZFIN single-gene phenotypes, by affected structure or process
Aspect: zebrafish anatomy
Paired thin medially aligned bar of cartilage that extends from the anterior end of the chondrocranium to just anterior to the anterior end of the notochord. The posterior ends of the trabeculae cranii are continuous with the parachordal cartilages, and they enclose the hypophyseal fenestra.
Identifier: ZFA:0001507
Synonyms: trabeculae cranii
Parent terms: is a chondrocranium cartilage; part of neurocranial trabecula; part of neurocranium; part of early palate

Genes whose perturbation gives this phenotype (37):
- pax9 (paired box 9): (chondrocyte disorganized) AB + MO1-pax9 ZDB-PUB-111027-51; (unfused from neurocranium posterior region) AB + MO1-pax9 ZDB-PUB-111027-51
- fgf10a (fibroblast growth factor 10a): (decreased length) AB + MO3-fgf10a ZDB-PUB-111027-51; (shape) AB + MO3-fgf10a ZDB-PUB-111027-51
- pknox1.1 (pbx/knotted 1 homeobox 1.1): (decreased size) WT + MO2-pknox1.1 ZDB-PUB-040109-2; (deformed) WT + MO2-pknox1.1 ZDB-PUB-040109-2
- nucleolin (nucleolin multifunctional protein): (decreased length) ncl<hi2078Tg/hi2078Tg> (AB/TU) ZDB-PUB-220629-7; (decreased size) ncl<hi2078Tg/hi2078Tg> (AB/TU) ZDB-PUB-220629-7; (increased width) ncl<hi2078Tg/hi2078Tg> (AB/TU) ZDB-PUB-220629-7
- rptor (regulatory associated protein of MTOR, complex 1): (chondrocyte decreased amount) rptor<au93/au93> (AB) ZDB-PUB-240322-2; (chondrocyte decreased area) rptor<au93/au93> (AB) ZDB-PUB-240322-2; (decreased length) rptor<au93/au93> (AB) ZDB-PUB-240322-2
- nansa (N-acetylneuraminic acid synthase a): (morphology) WT + MO1-nansa ZDB-PUB-160524-3
- tasp1 (taspase, threonine aspartase, 1): (decreased size) tasp1<s4006/s4006> (EKW) ZDB-PUB-220506-23
- cyp26b1 (cytochrome P450 family 26 subfamily B member 1): (aplastic) WT + MO3-cyp26b1 ZDB-PUB-070711-40
- chsy1 (chondroitin sulfate synthase 1): (malformed) WT + MO2-chsy1 + MO4-tp53 ZDB-PUB-101209-20; (malformed) WT + MO1-chsy1 ZDB-PUB-101209-20
- tfap2a (transcription factor AP-2 alpha): (decreased length) tfap2a<m610/m610> (AB) ZDB-PUB-970210-31; (decreased thickness) tfap2a<m610/m610> (AB) ZDB-PUB-970210-31; (decreased length) tfap2a<m780/m780> (AB) ZDB-PUB-970210-31; 1 more
- dlx1a (distal-less homeobox 1a): (decreased size) WT + MO1-dlx1a ZDB-PUB-071227-20
- ipo8 (importin 8): (decreased distribution) ipo8<idv8/idv8> (TU) ZDB-PUB-210520-9
- gli1 (GLI family zinc finger 1): (fused with trabecula cranii) gli1<ts269/ts269> ZDB-PUB-970210-11; (fused with trabecula cranii) gli1<te370a/te370a> ZDB-PUB-970210-11; (fused with trabecula cranii) gli1<tm276b/tm276b> ZDB-PUB-970210-11; 1 more
- prdm16 (PR domain containing 16): (decreased distance trabecula cranii) prdm16<co1006/co1006> ZDB-PUB-200212-13
- dlx2a (distal-less homeobox 2a): (decreased size) WT + MO2-dlx2a ZDB-PUB-071227-20
- mecom (MDS1 and EVI1 complex locus): (decreased distance trabecula cranii) mecom<co1005/co1005> ZDB-PUB-200212-13
- tgfb2 (transforming growth factor, beta 2): (decreased length) AB + MO1-tgfb2 ZDB-PUB-111027-51; (shape) AB + MO1-tgfb2 ZDB-PUB-111027-51
- mir140 (microRNA 140): (decreased length) ba2Tg/+ + MO1-mir140 ZDB-PUB-080227-18
- leo1 (LEO1 component of Paf1/RNA polymerase II complex): (aplastic) leo1<la1186/la1186> ZDB-PUB-100302-4
- ostn (osteocrin): (decreased length) ostn<ncv105/ncv105> ZDB-PUB-161221-8
- atg7 (ATG7 autophagy related 7 homolog (S. cerevisiae)): (decreased length) atg7<sa14768/sa14768> (AB) ZDB-PUB-240322-2
- dzip1 (DAZ interacting zinc finger protein 1): (morphology) dzip1<tm79a/tm79a> ZDB-PUB-970210-11; (morphology) dzip1<ts294e/ts294e> ZDB-PUB-970210-11
- noc: (decreased size) noc<m579/m579> (AB) ZDB-PUB-970210-31
- cygb1 (cytoglobin 1): (decreased amount) cygb1<sud20/sud20> (RW) ZDB-PUB-201229-21; (decreased size) RW + MO1-cygb1 ZDB-PUB-201229-21
- taf5 (TAF5 RNA polymerase II, TATA box binding protein (TBP)-associated factor): (decreased length) taf5<stl325/stl325> ZDB-PUB-231002-109
- dvl2 (dishevelled segment polarity protein 2): (fused with trabecula cranii) dvl2<sdu15/sdu15> ZDB-PUB-180807-5
- foxh1 (forkhead box H1): (fused with trabecula cranii) foxh1<ty68b/ty68b> ZDB-PUB-970210-11
- ift80 (intraflagellar transport 80 homolog (Chlamydomonas)): (fused with trabecula cranii) WT + MO1-ift80 ZDB-PUB-070504-26
- disp1 (dispatched RND transporter family member 1): (fused with trabecula cranii) disp1<ty60/ty60> ZDB-PUB-970210-11; (fused with trabecula cranii) disp1<tu214/tu214> ZDB-PUB-970210-11; (fused with trabecula cranii) disp1<th6/th6> ZDB-PUB-970210-11; 2 more
- taf1 (TAF1 RNA polymerase II, TATA box binding protein (TBP)-associated factor): (decreased length) taf1<stl456/stl456> ZDB-PUB-231002-109
- hdac4 (histone deacetylase 4): (decreased length) AB + MO1-hdac4 + MO2-hdac4 ZDB-PUB-120611-1
- ham: (right angle to ethmoid cartilage) ham<te296c/te296c> ZDB-PUB-970210-30; (right angle to ethmoid cartilage) ham<to16/to16> ZDB-PUB-970210-30
- pdgfaa (platelet-derived growth factor alpha polypeptide a): (malformed) WT + MO1-pdgfaa ZDB-PUB-080227-18
- smad5 (SMAD family member 5): (decreased length) smad5<b1100/b1100> ZDB-PUB-111027-51
- gli2a (GLI family zinc finger 2a): (fused with trabecula cranii) gli2a<ty119/ty119> ZDB-PUB-970210-11; (fused with trabecula cranii) gli2a<ty17a/ty17a> ZDB-PUB-970210-11
- dmrt2b (doublesex and mab-3 related transcription factor 2b): (morphology) dmrt2b<ioz21/ioz21> (TU) ZDB-PUB-181021-1; (decreased size) dmrt2b<ioz21/ioz21> (TU) ZDB-PUB-181021-1; (decreased size) TU + MO3-dmrt2b ZDB-PUB-181021-1
- ttc8 (tetratricopeptide repeat domain 8): (fused with trabecula cranii) WT + MO3-ttc8 ZDB-PUB-080501-6; (decreased length) ba2Tg + MO3-ttc8 ZDB-PUB-080501-6
